# Tyr/Trp/Phe iModulon

Organism: Escherichia coli K-12 MG1655
Source: iModulonDB, dataset precise1k
Method: independent component analysis of an RNA expression compendium
Expression variance explained: 0.18%

Member genes:
- aroP (b0112): aromatic amino acid:H(+) symporter AroP [Intracellular trafficking, secretion, and vesicular transport]
- aroL (b0388): shikimate kinase 2 [Nucleotide transport and metabolism]
- yaiA (b0389): protein YaiA [Function unknown]
- trpC (b1262): fused indole-3-glycerol phosphate synthase/phosphoribosylanthranilate isomerase [Amino acid transport and metabolism]
- trpD (b1263): anthranilate synthase subunit TrpD [Nucleotide transport and metabolism]
- trpE (b1264): anthranilate synthase subunit TrpE [Amino acid transport and metabolism]
- aroH (b1704): 3-deoxy-7-phosphoheptulonate synthase, Trp-sensitive [Amino acid transport and metabolism]
- tyrP (b1907): tyrosine:H(+) symporter [Amino acid transport and metabolism]
- tyrA (b2600): fused chorismate mutase/prephenate dehydrogenase [Amino acid transport and metabolism]
- aroF (b2601): 3-deoxy-7-phosphoheptulonate synthase, Tyr-sensitive [Amino acid transport and metabolism]
- yfiL (b2602): DUF2799 domain-containing lipoprotein YfiL [Function unknown]
- tyrB (b4054): tyrosine aminotransferase [Amino acid transport and metabolism]

Regulator: TyrR or TrpR or Trp-tRNA
Function: Aromatic amino acid biosynthesis and transport
Category: Uncharacterized
Overlap with the known regulon: precision 92%, recall 58%
